Gene set: PMC3117317__F3
Species: Homo sapiens
Database: Harmonizome dataset PFOCR Pathway Figure Associations 2023
Description: NFKB signaling pathway (Pathway Figure Optical Character Recognition, )
Study: PMC3117317
Link: https://pfocr.wikipathways.org/figures/PMC3117317__F3.html
Set type: pathway

Genes (10):
BCAN, CD40, EGF, LCK, LTBR, NGF, RELA, RELB, TGFA, TNF
